Organism: Homo sapiens
Source: Enrichr library Virus-Host PPI P-HIPSTer 2020
Set type: human proteins that interact, or are predicted to interact, with a virus or viral protein
Resource: http://phipster.org/

Genes (45):
ARHGEF4, BRCA1, CCNB1, CD8A, CHAMP1, COPS5, COPS6, DIDO1, DPPA5, EGFR, EGR1, ELAVL1, EZR, FN1, GLIS3, GRB2, HNRNPK, IGF2BP1, ING3, KDM5A, KMT2B, MSN, OOEP, PCBP1, PCBP2,
PHF14, RAD23B, RASSF4, RB1, RBL1, RBL2, RPS20, SMAD3, SQSTM1, SRC, SRSF12, STAT1, STAT3, SUMO1, SUMO2, UBC, UBD, UHRF2, VARS1, VCAM1

Set: Human papillomavirus 122 transforming protein E7 (gene: E7)
